GO0032689 negative regulation of interferon gamma production
Homo sapiens, miEAA, miRWalk GO mature

microRNAs (28):
- hsa-let-7i
- hsa-let-7i-5p
- hsa-miR-1-3p
- hsa-miR-106a-5p
- hsa-miR-124-3p
- hsa-miR-125a-5p
- hsa-miR-130b-3p
- hsa-miR-132-3p
- hsa-miR-138-5p
- hsa-miR-146a-5p
- hsa-miR-148a-3p
- hsa-miR-148b-3p
- hsa-miR-155-5p
- hsa-miR-16-5p
- hsa-miR-192-5p
- hsa-miR-193b-3p
- hsa-miR-199b-5p
- hsa-miR-21-5p
- hsa-miR-215-5p
- hsa-miR-218-5p
- hsa-miR-26b-5p
- hsa-mir-31
- hsa-miR-31-5p
- hsa-miR-335-5p
- hsa-miR-34a-5p
- hsa-miR-375-3p
- hsa-miR-615-3p
- hsa-miR-92a-3p
